Set: 253JBV
Species: Homo sapiens
Database: Harmonizome dataset CCLE Cell Line Gene Mutation Profiles
Description: Highly metastatic variant from human transitional cell carcinoma. (BRENDA Tissue and Enzyme Source Ontology, BTO_0004894)
Set type: cell line
Association: gene-cell line associations by mutation of gene in cell line
Measurement: gene mutation by hybrid capture sequencing

Genes (79):
ADAM17, ADAM28, ADAM32, ADAMTSL3, ADCK1, AFF1, AKAP9, ALPK1, ATR, BRCA1, BRD2, CCL5, CDK11B, CDKL3, CHUK, CIITA, CLTCL1, DGKB, DNAH8, EHBP1, EIF4E, EP300, FGFR3, FN1, GRIA3,
GUCY2C, HERC2, IL21R, INHBA, INPP4B, INPP5D, KAT6B, KLK7, LATS2, LETM2, LRP1, LRRK2, LZTR1, MAF, MAML3, MAP3K1, MAP3K14, MAP3K20, MAP3K3, MAP4K4, MECOM, MPL, NEK3, NFATC1, NFIA,
NIPBL, NOS3, NOTCH3, NR1H2, NSD2, PIK3C2G, PIK3CA, PML, PPM1E, PRKDC, PRRX1, RBL1, RECQL4, RPS6, SDHB, SMARCB1, SORL1, SPRY2, STAT5B, STK31, TAOK3, TFRC, TIAM1, TNK2, TRIM33,
TRPS1, TRRAP, TTN, VEGFC
